Relations of Homo sapiens TREX2 in curated interaction databases, through Pathway Commons

TREX2 interacts with A2ML1 (BioGRID) [PMID 33961781]; ACP3 (BioGRID) [PMID 33961781]; AGPAT1 (BioGRID) [PMID 33961781]; ANXA8 (BioGRID) [PMID 33961781]; ATF4 (BioGRID/HPRD) [PMID 16189514]; BPHL (BioGRID) [PMID 33961781]; C1orf35 (BioGRID) [PMID 33961781]; CALML5 (BioGRID) [PMID 33961781]; CAPG (BioGRID) [PMID 33961781]; CCNYL1 (IntAct/BioGRID) [PMID 28514442, 33961781]; CCR1 (BioGRID) [PMID 33961781]; CDK15 (IntAct/BioGRID) [PMID 28514442, 33961781]; CERS3 (BioGRID) [PMID 33961781]; CRABP2 (BioGRID) [PMID 33961781]; DDX19B (IntAct/BioGRID) [PMID 26186194, 28514442]; DOCK3 (BioGRID) [PMID 33961781]; DPPA4 (BioGRID) [PMID 33961781]; DUX4 (BioGRID) [PMID 26816005]; FANCD2 (BioGRID) [PMID 31180492]; FCF1 (IntAct/BioGRID) [PMID 28514442, 33961781]; FMNL3 (BioGRID) [PMID 33961781]; FTH1 (IntAct/BioGRID) [PMID 28514442, 33961781]; GM2A (BioGRID) [PMID 33961781]; GOT1 (BioGRID) [PMID 33961781]; HCN1 (BioGRID) [PMID 33961781].
TREX2 interacts with KLHL11 (BioGRID) [PMID 33961781]; LCN2 (BioGRID) [PMID 33961781]; LIAS (BioGRID) [PMID 33961781]; MBNL1 (BioGRID) [PMID 33961781]; MESD (IntAct/BioGRID) [PMID 32296183]; OR2A4 (BioGRID) [PMID 33961781]; PARD3B (BioGRID) [PMID 33961781]; PHF11 (BioGRID) [PMID 33961781]; PIGT (BioGRID) [PMID 33961781]; POLD1 (HPRD) [PMID 12806015]; PPL (BioGRID) [PMID 33961781]; PPP2R2B (BioGRID) [PMID 33961781]; S100A7 (BioGRID) [PMID 33961781]; S100A7A (BioGRID) [PMID 33961781]; S100A9 (BioGRID) [PMID 33961781]; SELENON (BioGRID) [PMID 33961781]; SERPINB3 (BioGRID) [PMID 33961781]; SERPINB4 (BioGRID) [PMID 33961781]; SERPINB5 (BioGRID) [PMID 33961781]; SLC25A6 (BioGRID) [PMID 33961781]; SOX2 (BioGRID) [PMID 34732716]; SSBP2 (BioGRID) [PMID 33961781]; SSUH2 (BioGRID) [PMID 33961781]; STX17 (BioGRID) [PMID 33961781]; TYMP (BioGRID) [PMID 33961781].
TREX2 interacts with UBE2N (BioGRID) [PMID 33357432]; UCHL5 (BIND) [PMID 11163772]; ZC3HC1 (BioGRID) [PMID 33961781]; ZSCAN20 (IntAct/BioGRID) [PMID 28514442].